Organism: Mus musculus
Source: ChIP-Atlas target genes
Method: ChIP-seq peaks within 1 kb of the transcription start site, averaged over public experiments; at most 1,000 genes are listed

Genes ranked by mean peak score (1000):
Exd1, Chp1, Hjurp, A730008H23Rik, Asmt, Zdhhc6, Vti1a, Tjp2, Tpgs2, AW554918, Cenpu, Mcoln1, Tram1, Pxk, Nup54, Dynlt2a2, Dynlt2a3, Tnfaip3, Dynlt1b, Ermardl2, Prdm15, Tcte3, Ints10, Kmt2a, Rmnd1,
Dcph1, Tmem33, Pitpnb, Gtpbp4, Man1b1, Rpl22, Zfp408, Ermard, Abhd11, Atxn7l2, Kifc1, Rnf149, Atl2, Usp36, Nudt9, Sspn, Ccny, Ranbp2, Rad23b, Ermardl1, Spty2d1, Prkab1, AW549877, Il6ra, Atg16l1,
Rbm39, Uvssa, Zc3h18, Copg1, Arid5a, Ndel1, Zmym6, Rpia, Ccnt1, Haspin, Nat10, Eif2s1, Atp6v1d, Fam227b, Dtwd1, Oser1, Tjp3, Snx8, Ublcp1, Erlin2, Sft2d1, Nop2, Gpatch2l, Fbxw7, Tubg1,
Retreg3, Rapgef6, Itprip, Ccdc97, Atg5, Tut7, Dnajb9, Zfp668, Mrpl52, Ubr4, Prpf3, Spring1, Rnft2, Lamtor3, Mrpl45, Itgb1bp1, Cpsf3, Utp15, Ankra2, Chmp7, Cyth1, Ubxn1, Gipc1, Colgalt1, E4f1,
Mmaa, Kifc5b, Nfe2, Dynlt2b, Prkag1, Ippk, Cc2d1b, Sde2, Mtch2, Smarcd2, Tomm20, Ilrun, Tmem41b, Cnot10, Psma6, Ap5z1, Dhrs11, Cep295, Ube2b, Scamp3, Ing4, Khdrbs1, Rer1, Morn1, Slc25a32,
Dcaf13, Ppp1ccb, Ppp1cc, Thumpd3, Serac1, Gtf2h5, Pigm, Urm1, Hcar2, Golga5, Sec31a, Slc18a1, Atp6v1b2, Rabgef1, Fam220a, Arpc2, Hdgf, Exoc3, Tdp1, Efcab11, Cmc2, Cenpn, Uqcrfs1, Anapc10, Abce1,
Mtmr14, Gclm, Eps15, Usp3, Natd1, Tmem208, Fbxl9, Etfrf1, Dnai7, Sae1, Morc3, Akirin1, Ostc, Calm1, Nol8, Cenpp, Epn1, Wipi2, Srsf7, Ralgapa2, Map7d1, Wdr20, Rcan1, Ppp4c, Birc2,
Dtymk, Proser1, Nhlrc3, Mob4, Pip5k1c, H3c6, Marchf3, Tmem222, Thap12, Ndst2, Thrap3, Usp12, Chmp5, Bag1, Per2, Insig1, Fignl1, Med17, Orc5, Smndc1, Lrpprc, Cnksr3, U2surp, Zfp623, Sbk1,
Wdr45b, Trappc2b, Kansl3, Gmcl1, Slc7a11, Tex2, Gdpgp1, Cib1, Srfbp1, Atxn2l, Phf7, Bap1, Mfsd8, Rad21, Slc35a5, Atg3, Fam219a, Dnai1, Parp6, Unc50, Coa5, Hemk2, Atp5mc2, Iqch, Aagab,
Wdr41, Tomt, Lamtor1, Gtf2a2, Pcyt1a, Rmc1, Urod, Hectd3, Mmp17, Ndufs7, Arl8b, Esyt2, Usp8, Ppan, Mrpl49, Fau, Ddhd2, Tmem250, Cltc, Psen1, Nop58, Slc16a6, Arsg, Oga, Sod2,
Trappc9, Nup107, Topbp1, Taf1a, A130010J15Rik, Tob1, Ropn1l, Map4k1, Eif3k, Fbp2, Atp6v0d1, Ctnnb1, Tmx3, Skic2, Nelfe, Mfsd1, Mief1, Yars1, S100pbp, Zfp213, Ehmt1, Zfp512, Ssna1, Anapc2, Supt4a,
Aasdh, Psmc4, Tbc1d13, Ss18, Ankrd37, Rab3gap2, Dnajc13, Ddx59, Hibch, Plekhf2, Zfp706, Xpo5, Polh, Pdk1, Mis18a, Eif4a1, Sh3gl1, Hyal2, Dohh, Rpl23, Ndufb6, Tbrg1, Fitm2, Dnajb12, Xrcc6,
Desi1, Mars1, Nsun6, Eif4e, Arl5b, Knl1, Tfrc, Rgl1, Naa35, Mien1, Tmx1, Shprh, Aldh3a2, Rps12, Riok2, Pgam1, Ndrg3, Ikzf1, Mknk1, Lig4, Hsp90aa1, Pnkp, Mindy2, Abhd18, Ptcd1,
Cpsf4, Dhx8, Nup133, Txnip, Tspan4, Polr2l, Scaf8, Abcf3, Tigd5, Eef1d, Mideas, Tssk6, Ndufa13, Septin11, Ppat, Paics, H1f4, Oasl1, Bzw1, Fam98a, Ipp, Arpc5, Srp14, Hmgxb3, Gcc1,
Med6, Tmem198, Chpf, Fam20b, Plk3, Faf1, Asxl2, Wdr27, 1600012H06Rik, Tmem116, Erp29, Get1, Pdss1, Cpsf1, Usp2, 2300009A05Rik, Atp9b, Scyl1, Rfesd, Oxnad1, Dph3, Smim15, Trmt6, Mcm8, Ubac2,
Tfg, Nip7, Cog8, Rps11, Nup50, Rffl, Dnaja1, Iffo2, Mrpl17, Vps29, Rad9b, Zfp346, Csnk1a1, Washc1, Afg2a, Nudt6, Epg5, Gmfb, H2ax, Slc35a1, Rbx1, Kctd5, Ssu72, Slc33a1, Prps1l3,
Mipol1, Pttg1ip, Med7, Isy1, Rpl10a, Asah1, Tank, Ikbip, Apaf1, Heatr5b, Gpatch11, Calm3, Tax1bp1, Ppp2ca, Ikzf5, Acadsb, Taf4b, Nme1, Eps15l1, Pdrg1, Otud6b, Pex10, Als2, Med26, Arid3b,
Wdsub1, Slc37a4, Hps5, Gtf2h1, Dazap1, Gcdh, Mterf1a, Gtf2f1, Cdt1, Timmdc1, Rhbdd3, Ewsr1, Hlcs, Tdp2, Nfat5, Mbd1, Acot13, Camsap2, Ppm1l, Smarca4, H3c7, Ywhah, Ranbp3, Cdc42se2, Klhl36,
Yipf2, Timm29, Sowahc, Septin10, Pcf11, Srrd, Hps4, Srsf2, Mfsd11, Ap1m1, Anapc4, Rpl37, Abhd16a, Eif3a, Retreg2, Ost4, Cnppd1, Birc6, Tmem120b, Morc2a, Cox18, Rps20, Snx3, Prkrip1, A430005L14Rik,
Trappc8, Bach1, Adam10, Sod1, Prr14l, Kctd13, H2bc6, Dnajc30, Bud23, Hinfp, Hbs1l, Mms22l, Upf1, Senp2, Amdhd2, Atp6v1c1, Mtch1, Tpmt, Kdm1b, Inpp1, Bcl6, Rpl9, Lias, Ep400, Parp1,
Sprtn, Lamp1, Exoc8, Rock1, Katna1, Exosc5, Dusp5, Bckdha, Phb2, Kif16b, Emg1, Clptm1l, Snrnp200, 1810024B03Rik, Gigyf2, Rab33b, Mad2l1, Etf1, Smim14, Sgta, Notch2, Tmem185b, Gss, Atp6v0a1, Ddx18,
Tprkb, Sgo1, Nolc1, Nat8f1, Ctsd, Hsdl2, Actn4, Wwox, Pip4k2c, G3bp2, Actg1, Polg, Uchl3, Serp1, Eif2a, Psmd8, Noct, H1f2, Fam43a, Atg7, Smc6, Hnrnpf, Gen1, Mrpl30, Mitd1,
Tex14, Rad51c, Mapk14, Chid1, Dbnl, Taf15, Mthfd1l, Map3k6, Trp53bp2, Wdr70, Ppp6r1, Misp3, Nomo1, Med4, Ist1, Anln, Matcap2, Adrm1, Tmem65, Cct8, Ahcyl1, Tmem243, Ergic3, 6430550D23Rik, Pkd1,
Vps26a, Ndrg1, Nampt, Zbed4, Tm9sf2, Bcas2, Uso1, Dnajb1, Cebpa, Vps33a, Zfand5, Rgl2, Por, Derl1, Psmd3, Mtpn, Ccser2, Kctd12, Eed, Ppwd1, Pbld2, Hnrnph3, Cenpk, Szt2, Med8,
Ppa1, Dedd2, Rrp8, Nuf2, Ilk, Ccdc86, Smim8, Galnt10, Rtf2, Tbc1d1, Sirt1, Cfap410, Stk4, Slc35b1, Ncapg2, Abcf2, Tmem230, Ilf3, Ino80, Pot1a, Naa40, Pdp1, Vapa, Cox5b, Cenpw,
Spg11, Aacs, Tyw1, Sbds, Ddit3, Hnrnpa2b1, Cbx3, Get4, Cops7a, Snrnp70, Nfkbiz, Rasa1, Nptn, Gars1, Fus, Wdr37, Zfp12, Nfxl1, Parp2, Mtf2, Nrarp, Xpc, Lsm3, Asb6, Yif1b,
Ccnh, Clta, Fdxacb1, Cfap68, Sphk2, Rpl18, Wwp1, Eif4g1, Tor1aip2, Tor1aip1, Rab7, Pofut2, Akap1, Zfpl1, Tbc1d20, Cdca5, Ahi1, Utp3, Rab5a, Tmem39a, Donson, Cfap20, Samhd1, Prkci, Gpam,
Cdca7l, Btbd8, Tex10, Pgap6, Mapkap1, Tst, Mpst, P4ha1, Hnrnph1, Yae1d1, H3f3b, Palb2, Dctn5, Fnbp4, Sec61a1, Scaper, Nabp1, Hint3, Uimc1, Osbpl1a, Pacs1, Nudcd3, Klf11, Atp7b, Alg11,
Baz1b, Nbeal1, Scrn3, Cirsr, Gtf3a, Rnaseh2b, Ube2d2a, Psma2, Mrpl32, Tfb2m, Cnst, Sf3b2, Pet117, Kat14, Ocel1, Phf1, Coa8, Bag5, Ppp1r2, Crebrf, Zfp639, D030056L22Rik, Sdhaf2, Cpsf7, Tsg101,
Cmss1, Clk4, BC049762, Mrps18c, Helq, Lonp1, Catsperd, Mrpl10, Lrrc46, Dcakd, Pten, Gm527, Hspa4, Ankrd24, Insig2, Capza2, Stxbp3, Pxn, Smad4, Bms1, Picalm, Slbp, Rhobtb1, Sema3f, Alg1,
Tmem167b, Mbd4, Ift122, Vdac3, Txnl4b, Dhx38, Bax, Susd6, Rpl26, Fam107b, Trnau1ap, Grb2, Aatf, Tnrc6c, Pex2, Kbtbd2, Copb2, Metap1, Cuedc1, Lonp2, Ube2i, Eif4b, Atxn3, Recql4, Rbm17,
Psmb2, Lrrc14, Klc3, Fam53a, Vps37d, Cdc6, Noc4l, Ndufaf7, Mterf1b, Hexim2, Ddx55, Ddx51, Cebpz, Caprin2, Rpsa, Ifnar1, Siral2, Wdfy2, Ralb, Herpud1, Depdc5, Chac1, Mib1, Klhl12, H2bc9,
Tbc1d15, Ralgapb, Pak1ip1, Cpne2, Coa6, Sdha, Ccdc127, Flywch1, Dclre1c, Ncbp2, Ncbp2as2, Senp8, Myo9a, Snap29, Pi4ka, Abhd10, Prmt3, Polr1f, Sema7a, Nsmce3, Arf1, Ddx24, Brd10, Tra2b, Mtres1,
Bnip3l, Selenot, Rnf185, Ciz1, Dguok, Ppp1cb, Tmem19, Nup214, Eml4, Capn7, Dhrs7b, Ddhd1, Pdap1, Cul2, Chmp6, Bud31, Pex16, Eef1g, Cox7a2, Vav2, Mapkbp1, Trim37, Syf2, Rab10, Gpx1,
Diaph1, Dgat2, D16Ertd472e, Zbtb9, Pmaip1, Kat6b, Caap1, Zswim7, Wdr1, Ttc19, Mapk6, Hspa14, Cdnf, Atox1, Adcy10, Slc66a1, Ap1b1, Akr7a5, Smad5, Mrpl54, Sec24c, Gan, Ccdc85c, Ssbp1, Rab35,
Spry4, Polr2j, Rnf19b, Tpm1, Rnf7, Stx6, Etv5, Smc3, Lrrc8a, Limk2, Dpp8, Cuta, Ubap2l, Sugp2, Hnrnpd, Armc6, Ltap1, Prkdc, Prkab2, Mcm4, Uqcrh, Lrrc41, Hibadh, Kdm1a, Haghl,
Ccnt2, Armh3, Slc61a1, Mettl23, Micu1, Marcksl1, Them6, Rps3, Txn2, Man1c1, Rgs19, Mtrr, Fastkd3, Iba57, Zfand2a, Eapp, Dut, Cmc1, Pabir1, Dclre1b, Ap4b1, Iqgap1, Tmem154, Zc3h3, Virma,
Rbbp6, Mdn1, Anapc11, Alyref, Txndc11, Mlf2, Ccni, 2010109A12Rik, Dvl1, Rasal2, Tec, Ostf1, Nmrk1, Gmds, Casc3, Nudt7, Ddost, H4c14, Asb1, Sirt6, Rfxank, Mef2bl, Borcs8, Tgoln2, Tgoln1,
Rps15, Osbpl8, Lrrc1, Mapkapk5, Ccar1, Gtf2a1, Tmem126b, Srpra, Foxred1, Apc, Slc39a3, Ncaph, Armc7, Serf2, Nadsyn1, Dhcr7, Scand1, Nr1h2, Cnbd2, Lrp11, Cfap97, Cst3, Ptpn23, Cep72, Wfs1,
Srebf2, Srd5a3, Cmtr1, Rap2b, Uap1, Trmo, Mapk8, Rfc1, Ccdc167, Spata33, Chmp1a, Psmc6, Actr3, Lnpep, Lipt2, Stk38l, Dnm1, Dcaf10, Tnpo3, Rimbp3, Lrch3, Ccsap, Tmem106b, Hnrnpm, Fech

Factor: Bcor (BCL6 interacting corepressor)
